# TG(18:4(6Z,9Z,12Z,15Z)/14:0/22:5(7Z,10Z,13Z,16Z,19Z))

Organism: Homo sapiens
Source: Harmonizome dataset HMDB Metabolites of Enzymes
Set type: metabolite
Association: protein-metabolite associations by manual literature curation
Measurement: association by literature curation

Genes (34):
- CETP (cholesteryl ester transfer protein)
- LIPA (lipase A, lysosomal acid type)
- LIPG (lipase G, endothelial type)
- MTTP (microsomal triglyceride transfer protein)
- MGLL (monoglyceride lipase)
- SLC27A1 (solute carrier family 27 member 1)
- P4HB (prolyl 4-hydroxylase subunit beta)
- APOA5 (apolipoprotein A5)
- PNPLA3 (patatin like domain 3, 1-acylglycerol-3-phosphate O-acyltransferase)
- LIPE (lipase E, hormone sensitive type)
- CPT1B (carnitine palmitoyltransferase 1B)
- CPT1A (carnitine palmitoyltransferase 1A)
- MOGAT2 (monoacylglycerol O-acyltransferase 2)
- CEL (carboxyl ester lipase)
- MOGAT3 (monoacylglycerol O-acyltransferase 3)
- PNLIPRP1 (pancreatic lipase related protein 1)
- APOA4 (apolipoprotein A4)
- APOA1 (apolipoprotein A1)
- CD36 (CD36 molecule (CD36 blood group))
- DGAT2 (diacylglycerol O-acyltransferase 2)
- PNLIP (pancreatic lipase)
- CPT2 (carnitine palmitoyltransferase 2)
- APOC3 (apolipoprotein C3)
- PNPLA4 (patatin like domain 4, phospholipase and triacylglycerol lipase)
- APOE (apolipoprotein E)
- DGAT1 (diacylglycerol O-acyltransferase 1)
- LIPF (lipase F, gastric type)
- CES1 (carboxylesterase 1)
- PNLIPRP2 (pancreatic lipase related protein 2 (gene/pseudogene))
- PLB1 (phospholipase B1)
- MOGAT1 (monoacylglycerol O-acyltransferase 1)
- LPL (lipoprotein lipase)
- LIPC (lipase C, hepatic type)
- APOB (apolipoprotein B)

Link: http://www.hmdb.ca/metabolites/HMDB55360
